Organism: Saccharomyces cerevisiae S288C
Source: Saccharomyces Genome Database phenotype annotations

Genes whose perturbation gives this phenotype (28):
- ABP140 (tRNA(Thr) (cytosine(32)-N(3))-methyltransferase): null, classical genetics, loss of 3-methylcytidine (m3C) modification on tRNAs (tRNA-Thr1 and tRNA Ser1) PMID:21518805; null, classical genetics, 3-methylcytidine (m3C) modification of residue 32 in the anticodon loop of tRNA-Thr(IGU) is lacking PMID:21518804
- BUD32 (serine/threonine protein kinase BUD32): null, classical genetics, tRNA-Ile and other tRNAs that decode ANN codons lack t6A modification PMID:21183954
- HRR25 (serine/threonine protein kinase HRR25): null, classical genetics, abnormal content of modified 5-methoxycarbonylmethyluridine, 5-methoxycarbonylmethyl-2-thiouridine,  PMID:18755837
- IME4 (mRNA (N6-adenosine)-methyltransferase): null, homozygous diploid, pre-meiotic G2, N6-methyladenosine (m6A) modified mRNA in pre-meiotic G2 phase cells is absent PMID:22685417; null, homozygous diploid, sporulation | early meiosis, large reduction in N6-methyladenosine (m6A) methylation of mRNA in early meiotic cells relative to t PMID:37490041; null, homozygous diploid, sporulation | early meiosis, severe reduction in N6-methyladenosine (m6A) methylation of mRNA in early meiotic cells relative to  PMID:37490041
- KAE1 (tRNA N6-adenosine threonylcarbamoyltransferase): null, classical genetics, tRNA-Ile and other tRNAs that decode ANN codons lack t6A modification PMID:21183954; reduction of function, classical genetics, tRNA-Ile and other tRNAs that decode ANN codons lack t6A modification PMID:21183954; null, classical genetics PMID:28272532
- KAR4 (Kar4p): null, homozygous diploid, sporulation | early meiosis, severe reduction in N6-methyladenosine (m6A) methylation of mRNA in early meiotic cells relative to  PMID:37490041
- MSS1 (Mss1p): null, classical genetics, mitochondrial tRNA-Lys does not contain 5-carboxymethylaminomethyl-2-thiouridine PMID:15509579
- MTO1: null, classical genetics, mitochondrial tRNA-Lys does not contain 5-carboxymethylaminomethyl-2-thiouridine PMID:15509579
- MUM2 (Mum2p): null, homozygous diploid, pre-meiotic G2, N6-methyladenosine (m6A) modified mRNA in pre-meiotic G2 phase cells is absent PMID:22685417; null, homozygous diploid, sporulation | early meiosis, severe reduction in N6-methyladenosine (m6A) methylation of mRNA in early meiotic cells relative to  PMID:37490041
- NCS2 (Ncs2p): null, classical genetics, cytoplasmic tRNAs are not thiolated PMID:19151091; null, classical genetics, cytoplasmic tRNAs are not thiolated PMID:19145231
- NCS6 (Ncs6p): null, classical genetics, cytoplasmic tRNAs are not thiolated PMID:19151091; null, classical genetics, cytoplasmic tRNAs are not thiolated PMID:19145231
- NOP2 (rRNA (cytosine-C5-)-methyltransferase NOP2): reduction of function, classical genetics, 5-methylcytosine modification of residue 2870 in 25S rRNA is absent PMID:26196125
- PCC1 (chromatin DNA-binding EKC/KEOPS complex subunit PCC1): null, classical genetics, tRNA-Ile and other tRNAs that decode ANN codons lack t6A modification PMID:21183954
- PUS7 (pseudouridine synthase PUS7): null, homozygous diploid PMID:12682021; null, classical genetics PMID:14561887; null, classical genetics PMID:18332121
- QRI7 (putative N(6)-L-threonylcarbamoyladenine synthase): null, classical genetics, mitochondrial tRNA-Ile does not contain the t6A modification PMID:21183954
- RCM1 (rRNA (cytosine-C5-)-methyltransferase RCM1): null, classical genetics, m5C methylation of 25S rRNA at position 2278 is abolished PMID:23913415; unspecified, classical genetics, m5C methylation of 25S rRNA at position 2278 is abolished PMID:23913415
- SLM3 (tRNA-5-taurinomethyluridine 2-sulfurtransferase): null, classical genetics, mitochondrial tRNA-Lys does not contain 2-thiouridine PMID:15509579
- SLZ1 (Slz1p): null, homozygous diploid, sporulation | early meiosis, severe reduction in N6-methyladenosine (m6A) methylation of mRNA in early meiotic cells relative to  PMID:37490041; repressible, homozygous diploid, sporulation | early meiosis, strong reduction in N6-methyladenosine (m6A) methylation of mRNA in early meiotic cells relative to  PMID:37490041
- SNR52 (ncRNA): null, classical genetics, 2'-O-ribose methylation on positions 2921 and 2922 of the 35S pre-rRNA A loop are missing PMID:15546625
- SUA5 (threonylcarbamoyladenylate synthase): null, classical genetics, tRNA-Ile and other tRNAs that decode ANN codons lack t6A modification PMID:21183954
- SWM2 (Swm2p): null, classical genetics, caps of spliceosomal snRNAs and the U3 snoRNA are not trimethylated PMID:20621096
- TGS1 (RNA methyltransferase): null, classical genetics, snoRNA and snRNA caps are not trimethylated PMID:20621096
- TRM112 (RNA methylation protein TRM112): null, classical genetics, N7-methylguanosine modification at position G1575 is absent PMID:22493060
- TRM12 (tRNA(Phe) (4-demethylwyosine(37)-C(7)) aminocarboxypropyltransferase): null, classical genetics, the hypermodified base wybutosine is not formed in tRNA-Phe PMID:16005430
- TRM82 (Trm82p): conditional, classical genetics, elevated temperature (37°C), tRNA-Phe lacks m7G46 methylation PMID:26416026
- UBA4 (Uba4p): null, classical genetics, cytoplasmic tRNAs are not thiolated PMID:19151091; reduction of function, classical genetics, cytoplasmic tRNAs are not thiolated PMID:19151091; null, classical genetics, cytoplasmic tRNAs are not thiolated PMID:19145231
- URM1 (ubiquitin-related modifier URM1): null, classical genetics, abnormal content of modified 5-methoxycarbonylmethyluridine and 5-methoxycarbonylmethyl-2-thiouridin PMID:18755837; null, classical genetics, cytoplasmic tRNAs are not thiolated PMID:19151091; reduction of function, classical genetics, cytoplasmic tRNAs are not thiolated PMID:19151091; 1 more
- VIR1 (Vir1p): activation, homozygous diploid, sporulation | early meiosis, severe reduction in N6-methyladenosine (m6A) methylation of mRNA in early meiotic cells relative to  PMID:37490041

Further genes annotated to more specific terms (2):
IRE1 MED2

Phenotype: RNA modification: absent
Covalent modification of a specified RNA; type of modification specified.
Child terms with annotated genes: RNA modification: absent (tunicamycin) (1); RNA modification: absent (1,4-dithiothreitol) (1)
